Transcription factor: NFIL3 (nuclear factor, interleukin 3 regulated)
Species: Homo sapiens
Database: ChEA3 tissue library, other lower GI
Content: genes co-expressed with the factor in samples of this tissue

Co-expressed genes (300):
BCL6, FOSL2, KLF9, RAPH1, FBXO32, IL1R1, PDGFRA, MAP3K8, OSMR, ARNT, CAPRIN1, LAMB1, TMEM43, NT5C2, ATP2A2, WTAP, ZEB1, EOGT, STON1, ETF1, CHST11, SLC9D1, AGO4, RHOU, TXNIP,
BTBD3, TGFBR2, GNAI1, TLR4, CDV3, CLDND1, MAPK14, HIPK3, C1S, OXSR1, ANTXR2, MAPK6, LRATD2, SLC7A6, ATP11A, DAPK1, LEPROT, RNF145, SEPTIN10, IQGAP1, ANKRD33B, SERINC1, ERRFI1, TRAK2, CNOT8,
MAP3K5, CAPZA2, CD55, DDI2, CD44, WWTR1, RCBTB1, PTPN11, ELL2, GALNT13, UAP1, NLGN4X, AASS, RNF19A, RBL2, PLCL1, SESTD1, ALDH1A3, OGA, ADAMTS1, RHOQ, PPP1R15B, CDC42SE1, NIPAL2, CAPN2,
B3GNT2, SOAT1, GNA13, MET, LPCAT1, JAK1, PRKAA1, TMEM245, MEDAG, CSGALNACT2, AP1G1, ACTR3, SARAF, SDCBP, MORF4L2, MCL1, BICRAL, IFNAR1, SERINC3, TIPARP, NCOA3, LRIG3, TMED5, CUL4A, SH3GLB1,
AFF1, SLC71A1, RGL1, TUB, SLC38A2, ATP6V1A, ATL3, AIDA, RC3H2, HELZ, FHIP2A, PROS1, MTMR10, EDNRB, PRDM8, ABCA1, RAP1B, PID1, PTPN12, SHC4, RAB10, CRISP3, HIF1A, INPP4B, SLC22A3,
ZFAND5, ADAM9, HAL, RP13-104F24.1, SLC7A2, IVNS1ABP, SACM1L, TC2N, EIF4E3, PNRC1, GBP1, PTP4A1, UGP2, SPART, MCMBP, PTPRM, NFE2L2, HMGCR, KLHL2, ERO1A, IBTK, ENTPD4, SLK, YWHAG, ABI1,
SAMD4A, CLIP4, TJP1, ERN1, TGFBR3, PSEN1, TBC1D9, ARRDC4, FBXL3, TRAM1, MEF2A, PTGER2, VAMP3, SLC30A1, PPP2R5A, MCFD2, UBQLN1, STOM, DNAJC6, PAFAH1B1, YPEL2, GABRE, BTBD1, TMEM181, C6orf120,
DDX3X, GSPT1, PWWP3B, OGT, ATP2B4, SGK1, ANXA4, DNAJC13, EDEM1, OSGIN2, DIPK1A, PGM2, TRAPPC10, POLR2M, EPS8, STAT5B, CEMIP2, FBXL5, SNX25, SLC19A2, SNX3, UBE2J1, SLC1A1, HBP1, SLC44A1,
CDC50A, GOLGA5, NPEPPS, NRAS, CCDC50, ITM2BP1, SNX10, PIK3R1, CCDC71L, MARF1, ZBTB1, SASH1, TRIM32, HPSE, ATP2C1, ENDOD1, GARIN1A, DIXDC1, YWHAZ, CSRNP2, PDCD6IP, UBE2D3, MED13L, TMED2, DYNLT3,
C2CD4A, NSF, KLHL9, HMGN4, BMAL1, RANBP9, LTO1P1, DKK1, RIN2, FAM110C, PRKAR1A, OSTF1, ELK4, SLC18A2, PTGR3, SIK2, WDR26, ARL8B, NAA50, YPEL5, HERPUD2, ECPAS, GBE1, LDHA, FEM1B,
PITPNB, SYTL5, ZNF655, TOMM70, IL6ST, KBTBD2, DENND5A, RORA, RDH10, MKRN2, WASHC4, KIF5A, ATP6AP2, ITPRID2, KLF7, FBXW2, PAQR3, RNF149, FOXO1, ARHGAP21, NABP1, RBMS1, MFSD1, FAM120A, SLC6A6,
ZBTB34, UBE4A, PICALM, COPB1, RAB6A, LRP11, TOR1AIP1, CIPC, SLC25A12, TMEM165, B4GALT5, WAC, MOB1B, SNAI2, PPP2R1B, PAK2, MARCKSL1P1, IKZF5, PIK3CA, ZC3H12C, PLAGL1, POGK, KIR2DL4, FERMT2, MAPK1
